Organism: Saccharomyces cerevisiae S288C
Source: Alliance of Genome Resources disease annotations
Evidence codes: IEA electronic annotation

Associated genes (1):
- PRE3 (proteasome core particle subunit beta 1): marker via orthology, IEA based on Psmb9 (Rno)

Disease: peptic esophagitis
INFLAMMATION of the ESOPHAGUS that is caused by the reflux of GASTRIC JUICE with contents of the STOMACH and DUODENUM.
Identifier: DOID:13976
Synonyms: Peptic Esophagitides; peptic reflux disease; Reflux Esophagitides; Reflux Esophagitis; reflux oesophagitis
Parent terms: is a esophagitis; is a peptic ulcer disease
